# Z1.pa

Organism: Caenorhabditis elegans
Source: WormBase anatomy annotations

post-embryonic cell of pedigree Z1.pa

Genes expressed here (3):
- hlh-2 (Helix-loop-helix protein hlh-2): WBPaper00024330
- lin-26 (Transcription factor lin-26): WBPaper00003169
- sdz-12 (Zinc finger protein sdz-12): WBPaper00035549

Identifier: WBbt:0007594
Parent terms: is a post-embryonic cell
